# GOBP_POSITIVE_REGULATION_OF_CENTRIOLE_REPLICATION

Organism: Homo sapiens
Source: MSigDB 2026.2.Hs, GO biological process

positive regulation of centriole replication

Members (11):
- CCDC15 (coiled-coil domain containing 15)
- CEP120 (centrosomal protein 120)
- CEP295 (centrosomal protein 295)
- CPAP (centrosome assembly and centriole elongation protein)
- NUP62 (nucleoporin 62)
- PLK4 (polo like kinase 4)
- POC1B (POC1 centriolar protein B)
- PPP1R35 (protein phosphatase 1 regulatory subunit 35)
- SASS6 (SAS-6 centriolar assembly protein)
- STIL (STIL centriolar assembly protein)
- VPS4B (vacuolar protein sorting 4 homolog B)

Exact source: GO:0046601
